Organism: Homo sapiens
Source: Harmonizome dataset GWASdb SNP-Disease Associations
Set type: disease
Association: gene-disease associations by manual GWAS curation
Measurement: genetic association by data aggregation from genome-wide association and other genetic association studies

Genes (233):
TF, PCSK7, SIK3, PAFAH1B2, SIDT2, SELENBP1, PPCDC, RAB6B, TAGLN, TMPRSS6, HFE, SRPRB, APOA5, ZPR1, BUD13, APOA4, CA1, CP, SLC17A1, CDV3, TFR2, FNTB, CARMIL1, EPHA6, LINC00536,
TYR, ABCG5, ANK2, ADRA1A, MDN1, TRAK1, TTC7B, LUZP2, KLHL13, TCERG1L, TMEM132C, KLF12, AGBL1, KIRREL1, SERPINA9, PLXDC2, PARD3B, PLEKHH2, PRPSAP2, MAD1L1, LRRC17, RUNX1, RFC3, TENM4, LMBRD1,
GPHN, DLG2, GHR, ARSB, TAF15, KIAA1217, UNC5C, SHC4, ITPR2, AKAP6, ST6GALNAC6, ACBD3, STOM, SERPINA5, ATXN1, RBFOX1, LRRC3B, DOCK1, PHIP, COL27A1, NCKAP5, GRM7, ANKS1B, SLC44A3, CACHD1,
SPOCK3, ZBTB20, SATB2, COPS9, ZNF202, RIMS2, TMEM225, MADCAM1, KYNU, SERPINF2, CSMD1, ERC2, RYR2, C13orf42, DLGAP1, OR6T1, PTPRM, DPYSL2, LRMDA, LINC00189, CAPN13, CHST9, PTPRG, TGFBI, CASC15,
GLI3, TMCC3, LPL, MED27, CTIF, PDE10A, CD109, NELL1, GBP6, ZNF592, UHRF1, TAFA2, CHCHD6, CTTNBP2, LOC100505776, IST1, LIPC, EPB41L3, FAM13A, GRM1, MLLT3, TSHZ3, NCS1, F13A1, MOB3B,
MYO10, SIRPB2, CDK5RAP1, SLC4A7, KCNMA1, LRTM2, CHSY3, ATXN7L1, ALMS1, WRN, PLXNC1, SLC8A3, ESD, LOC100506474, SHISA6, CCDC162P, TREM1, KCTD17, LPAR5, FABP3, THSD7A, EDAR, SLC8A1, KCNQ5, MMRN1,
NFASC, ALPK3, COLQ, PAK6, ELMOD2, DLGAP3, NUMB, SH3GL2, PTPRD, MRPL3, MTCL2, PRKN, SIM2, ADGB, FARP1, GCM1, TSPEAR, ALOX5AP, NALCN, CNTNAP5, CHSY1, MEGF11, KLHL14, CFAP54, OLFM1,
EIF6, SUGP1, CACNA2D3, AGPAT4, ENPP4, KDM4B, PALLD, LYSMD2, SPMIP3, DLC1, TTL, IGF1R, CLIC5, PATJ, FMN1, GRIK2, GARIN3, ATP2B4, TTC17, ZIC5, SGCZ, ETV1, LRRC8A, TCF12, PRPF18,
LOC401324, PTTG1, NCOR2, BBOX1, NBAS, KLK14, C9, CPN1, SUSD1, PZP, METTL13, TGM5, RNF157, NBEA, CORO2A, RAPGEF5, PARVA, SOX13, CPNE4, TMOD2, SMCHD1, SELENOS, CCDC172, BCAS1, CADPS,
KIAA0319, DDX27, LRRTM4, LTBP1, PRLR, TSHZ2, DTNB, ZNF12

Set: iron metabolism disease
Link: http://jjwanglab.org/gwasdb/gwasdb2/gwasdb2/go_trait/DOID:2351
